neurodevelopmental disorder with cerebellar atrophy and motor dysfunction
Xenopus tropicalis, Alliance of Genome Resources disease annotations

An autosomal recessive intellectual developmental disorder characterized by cerebellar atrophy and global developmental delay with cognitive impairment, speech delay, and prominent motor abnormalities including axial hypotonia, gait ataxia, and appendicular spasticity that has material basis in homozygous or compound heterozygous mutation in the GEMIN5 gene on chromosome 5q33.2.

Identifier: DOID:0070443
Synonyms: GEMIN5-RELATED NEURODEVELOPMENTAL DISORDER; NEDCAM
Parent terms: is a autosomal recessive intellectual developmental disorder; is a primary cerebellar degeneration
Evidence codes: IEA electronic annotation

Associated genes (1):
- gemin5 (gem nuclear organelle associated protein 5): implicated via orthology, IEA based on GEMIN5 (Hsa), rig (Dme)
